Organism: Gallus gallus
Source: miEAA, KEGG mature

microRNAs (9):
- gga-miR-2131-5p
- gga-let-7a-5p
- gga-miR-456-3p
- gga-miR-23b-5p
- gga-miR-130a-3p
- gga-miR-15b-5p
- gga-miR-199-5p
- gga-let-7b
- gga-let-7i

microRNA set: MAPK signaling pathway
